# Ski complex

Organism: Schizosaccharomyces pombe
Source: Gene Ontology annotations
Aspect: cellular component
Evidence codes: IBA biological aspect of ancestor; IEA electronic annotation; ISO sequence orthology

A protein complex that regulates RNA degradation by the exosome complex. In Saccharomyces the complex has a heterotetrameric stoichiometry consisting of one copy each of Ski2p and Ski3 and two copies of Ski8p.

Genes annotated directly (3):
- rec14 (Ski complex WD repeat subunit Ski8): part of, ISO
- ski3 (Ski complex TPR repeat subunit Ski3): part of, IEA; IBA
- ski2 (Ski complex RNA helicase Ski2): part of, IBA

Identifier: GO:0055087
Parent terms: is a protein-containing complex; part of cytoplasm
